# positive regulation of necroptotic process

Organism: Macaca mulatta
Source: Gene Ontology annotations
Aspect: biological process
Evidence codes: IEA electronic annotation

Any process that increases the rate, frequency or extent of a necroptotic process, a necrotic cell death process that results from the activation of endogenous cellular processes, such as signaling involving death domain receptors or Toll-like receptors.

Genes annotated directly: involved in, IEA (4):
- RIPK3 (receptor interacting serine/threonine kinase 3)
- ADCY4 (adenylate cyclase 4)
- CASP6 (caspase 6)
- RIPK1 (receptor interacting serine/threonine kinase 1)

Identifier: GO:0060545
Parent terms: is a regulation of necroptotic process; is a positive regulation of programmed necrotic cell death
Regulates: positively regulates necroptotic process
